Organism: Mus musculus
Source: miEAA, miRWalk GO mature

microRNAs (5):
- mmu-miR-124-3p
- mmu-miR-9-5p
- mmu-miR-362-5p
- mmu-miR-541-5p
- mmu-miR-15a-5p

microRNA set: GO0042415 norepinephrine metabolic process
